# KYSE-140

Organism: Homo sapiens
Source: Enrichr library DepMap WG CRISPR Screens Sanger CellLines 2019
Set type: genes whose CRISPR knockout reduces the fitness of a cancer cell line
Resource: https://depmap.org/

Genes (361):
ACIN1, ACLY, ACO2, ACTB, ACTR1A, ACTR3, ADAR, AIFM1, ALG13, ANKRD18A, AP1S2, ARFRP1, ARMC10, ARPC2, ATAD5, ATG9A, ATP5F1B, ATP5F1C, ATP5MC1, ATP5PB, ATP5PD, ATP5PF, ATP5PO, BAK1, BCS1L,
BIRC2, BIRC6, BNIP3, BORA, BTAF1, BTBD7, BTF3, BUD13, CAB39, CCDC77, CCDC86, CCNB1, CD3D, CD46, CD86, CDAN1, CDCA5, CDK2, CDK5RAP3, CELSR2, CEP192, CEP44, CFL1, CHCHD1, CHCHD3,
COA5, COG1, COG3, COQ2, COQ4, COX19, COX5A, COX6A1, COX6B1, COX6C, CRLS1, CSTF1, CWF19L2, CYFIP1, DAP, DDX11, DDX3X, DDX55, DEFB103B, DERL1, DHPS, DIS3, DNAJA1, DNAJC11, DNAJC13,
DNAJC19, DNAJC9, DPPA3, DPY30, EGFR, EIF1AY, EIF2B1, EIF4B, EIF4G1, EIF4G2, ELP2, EMC7, ERBB3, ESCO2, EXOC1, EXOC5, EXTL3, FAM120A2P, FAR2, FECH, FPGS, FTSJ3, FXN, FXR1, GART,
GATB, GET1, GET3, GRAP, GTF2H2, GTF2H3, GTF2H4, GTF3C3, H2AZ1, H2BC21, H3C15, HCCS, HGS, HIGD2A, HMGB3, HNRNPF, HNRNPM, HSD17B10, HSPA13, HSPD1, HUS1, HUWE1, IDH3A, IFNA21, IFNA4,
IFNL2, IGLON5, IMMT, IMPDH2, ING3, INO80B, ISCA1, KIAA1143, KIAA2013, KIF20A, KIF22, KRT8, KRT86, KRTAP4-8, KRTAP5-3, KRTAP5-5, KRTAP5-8, LARS2, LCE2B, LENG8, LRPPRC, LSM10, MAGED4, MAP3K7, MARS2,
MBTPS1, MCPH1, MCTS1, METAP1, METTL15, MIMS1, MIS18BP1, MIX23, MLST8, MMS19, MOB4, MPHOSPH8, MRPL10, MRPL17, MRPL18, MRPL23, MRPL24, MRPL28, MRPL37, MRPL38, MRPL39, MRPL41, MRPL43, MRPL44, MRPL45,
MRPL47, MRPL48, MRPL49, MRPL53, MRPL55, MRPL57, MRPL9, MRPS12, MRPS17, MRPS18A, MRPS18C, MRPS2, MRPS22, MRPS27, MRPS28, MRPS33, MRPS34, MRPS5, MRPS6, MSTO1, MT1B, MTAP, MTG2, MTIF2, MTPAP,
MYBL2, NACA, NAE1, NDUFA10, NDUFA11, NDUFA13, NDUFA3, NDUFA6, NDUFA8, NDUFAB1, NDUFAF5, NDUFAF8, NDUFB2, NDUFB4, NDUFB6, NDUFS1, NDUFS2, NDUFS5, NDUFS8, NFYB, NOC3L, NOTCH2NLA, NRDC, NT5DC1, NUDCD3,
NUP58, NXF2, OIP5, ORC3, ORC5, PA2G4, PARL, PARS2, PCM1, PDCD5, PDSS1, PELO, PIK3C3, PLG, PNISR, POLR1D, POLR1E, POLRMT, POT1, POU5F1, PPIE, PPP1R15B, PPP2CA, PPP4R2, PRAC1,
PRDM10, PRKRA, PRP4K, PSG6, PXDNL, PYURF, QRSL1, RAB14, RAB1B, RAD9A, RALBP1, RALGAPA1, RFC1, RGPD2, RICTOR, RIPK3, RNF103-CHMP3, RNF13, RNF168, RPN2, RPS19BP1, RRP36, RSPH9, RTCB, SARS2,
SART1, SCAP, SEC16A, SEL1L, SFSWAP, SHLD2, SHQ1, SIGLEC11, SKP2, SLC25A38, SLC25A5, SLC31A1, SLC35A2, SLC7A1, SNAP23, SOD2, SPPL3, SRP14, SRPRB, SSBP1, STN1, STX4, STXBP3, SURF6, SVBP,
SYVN1, TBC1D31, TCP11X2, TEFM, TELO2, TFAM, TIMM17A, TIMM22, TM9SF2, TMEM242, TMEM92, TOMM20, TPRKB, TRAF2, TRAPPC13, TRIM37, TRIM49, TRIP13, TRPM7, TTC4, TTF2, TUFM, TXNRD1, TYMS, UBA3,
UBA6, UBE2J1, UBE2S, UQCR10, UQCRC2, UQCRH, UQCRQ, USP8, VARS2, VCX2, VEZF1, VHL, VMA12, VPS13D, VPS29, VPS35, VPS37A, VPS53, VPS54, VTI1B, WBP1, WDR24, WDR7, WDR83, WNK1,
YARS2, YEATS4, YPEL5, YWHAZ, ZCCHC10, ZFC3H1, ZNF212, ZNF285, ZNF431, ZNF593, ZNF705D
